Organism: Caenorhabditis elegans
Source: WormEnrichr library GO Cellular Component 2018
Set type: genes annotated to a Gene Ontology cellular component

Genes (9):
copa-1, copb-1, copb-2, copd-1, cope-1, copg-1, copz-1, rfgp-2, Y41C4A.11

Gene set: COPI vesicle coat (GO:0030126)
